Organism: Homo sapiens
Source: Orphanet rare diseases and associated genes

Associated genes (1):
- PC (pyruvate carboxylase): disease-causing germline mutation(s), PMID:20301764

Disease: Pyruvate carboxylase deficiency, infantile type
Infantile pyruvate carboxylase (PC) deficiency (Type A) is a rare, severe form of PC deficiency characterized by infantile-onset, mild to moderate lactic acidemia, and a generally severe course.
Identifier: ORPHA:353308
Parent terms: is a Pyruvate carboxylase deficiency; is a Neurometabolic disease
